# NR4A3 (nuclear receptor subfamily 4 group A member 3)

Organism: Homo sapiens
Source: ChEA3, Enrichr query co-occurrence library
Content: the 300 genes that most often appear with the factor in gene lists submitted for enrichment analysis

Co-occurring genes (299):
NR4A2 NR4A1 EGR1 ATF3 FOS FOSB EGR2 EGR3 BHLHE40 DUSP12 PTGS2 DUSP5 JUNB FOSL2 JUN MAFF GADD45B KLF4 CDKN1A RGS2 TNFAIP3 CSRNP1 THBS1 CXCL10 SGK1
BTG2 DUSP6 SOCS3 DUSP4 GEM ZFP36 HBEGF IER3 NFIL3 SERPINE1 CCN1 CD83 IL6 TRIB1 PPP1R15A CXCL2 SIK1 HOOK2 CCL2 NFKBIA ADAMTS1 KLF6 DDIT4 NFKBIZ VEGFA
ICAM1 IRS2 PHLDA1 BCL6 SLC2A3 DLEC1 PDE4B INHBA RGS16 PFKFB3 CCN2 PGAP3 MYC CXCR4 IL1B EMP1 ADM KLF10 FOSL1 RGS1 ERRFI1 NAMPT TIPARP DUSP2 SLC7A11
ID2 PXDN CREM KDM6B MAP3K8 SERPINB8 PLK2 NOL3 PLAUR CEBPD CCND2 LONP1 BIRC3 IER2 LIF NCOA3 G0S2 KLF9 AURKB MT2A INSIG1 PMAIP1 CYP1B1 CEBPB CXCL1
CXCL8 HMOX1 CNTN1 KLF2 CD44 GADD45G IER5 GADD45A SOCS2 RND3 PDK4 PTP4A3 SLC7A5 ID3 GDF15 CXXC1 TSC22D3 ETS2 RHOB MRTFA PLK3 NDRG1 TXNIP IRF1 STC1
NEDD9 C3 PTGER4 ELL2 TNFRSF12A ZFP36L1 PRDM1 AREG FN1 ENC1 VCAN SDC4 IGFBP5 MAFB SPRY2 ABCA1 HIVEP2 TIMP3 TNFAIP6 ZC3H12A ID1 NELL2 BTG1 GATD3 TNC
ARID5B AKAP12 APOLD1 ZBTB16 CITED2 PTX3 SLC38A1 ARID5A DUSP10 THBD TNFAIP2 TINAGL1 CD69 BCL3 ANGPTL4 RASD1 TGM2 REL TNF MXD1 RGCC ISG20 NRP1 GBP2 CCND1
PDE4D CD274 IFIT3 SERPINE2 FGFR1 IFRD1 VIM TENT5C CLU NOCT DPYSL2 NFKB2 LPAR1 MAF VSIG2 EPAS1 BMP2 STX11 SLC25A25 CH25H PLPPR3 GPNMB BASP1 LDLR SMAD7
ZEB2 MCL1 COL1A1 HECA DDR2 CXCL3 PMEPA1 IRF4 EDNRB CCL20 SRGN SOD2 ARRDC3 ADAM19 CD55 EDN1 LPL RORA JUND RSAD2 DIO2 SMIM29 IFIT1 AHR PIM3
IGFBP4 ANXA1 IFIT2 CA2 PLPP3 TENT5A MEF2C IL7R TIMP1 SPRY1 CXCL12 NABP1 GFPT2 CCL4 ITGB8 TGFB2 IGFBP3 HOMER1 PLAU SLC16A6 RRAD FST SEMA7A ALCAM NIBAN1
SPRY4 RELB PIK3R1 TGFBI BDNF ARL4C SKIL STAT1 BCL2L11 ATP1B1 KLF5 RCAN1 COLEC11 VCAM1 IRF8 FSCN1 DDIT3 IL1RN NFKB1 TGIF1 LRIG1 IL1R1 S1PR1 KIT TGFBR3
SOCS1 EPHA2 TAMALIN FGL2 HHAT JAG1 ETS1 RUNX1 CRISPLD2 LGALS3 PLAT GCH1 SOX9 HSPA1A ACTA2 LMNA NT5E GJA1 OLR1 EGLN3 FKBP5 CSF1 RASGRP1 SLC2A1
